Structure: CEPshDR
Species: Caenorhabditis elegans
Database: Alliance of Genome Resources curated wild-type expression
Description: Cephalic sheath, sheet-like processes envelop meuropil of the ring and part of ventral ganglion
Identifier: WBbt:0004927
Parent terms: is a embryonic cell; is a cephalic sheath cell; part of anterior ganglion (post); part of cephalic sensillum dorsal right

Genes expressed here (10):
- sng-1 (Synaptogyrin homolog 1): (Nematoda Life Stage, in situ reporter) PMID:21689733
- inx-13 (Innexin): (Nematoda Life Stage, in situ reporter) PMID:19621339
- inx-11 (Innexin;Innexin-11): (Nematoda Life Stage, in situ reporter) PMID:19621339
- inx-3 (Innexin-3): (Nematoda Life Stage, in situ reporter) PMID:19621339
- nhr-57 (Nuclear hormone receptor family member nhr-57): (Nematoda Life Stage, in situ reporter) PMID:10545240
- hlh-17 (Helix-loop-helix protein 17): (Nematoda Life Stage, in situ reporter) PMID:18508862; (Nematoda Life Stage, in situ reporter) PMID:16014321
- glt-1 (Excitatory amino acid transporter): (Nematoda Life Stage, in situ reporter) PMID:31015396
- inx-5 (Innexin-5): (Nematoda Life Stage, in situ reporter) PMID:19621339
- nas-11 (Zinc metalloproteinase nas-11): (Nematoda Life Stage, in situ reporter) PMID:20109220
- ptr-10 (SSD domain-containing protein): (Nematoda Life Stage, in situ reporter) PMID:18508862
